Organism: Homo sapiens
Source: Enrichr library Rummagene signatures
Set type: gene sets mined from supplementary tables of open-access papers
Resource: https://rummagene.com/

Labelled up (220):
ABCC4, ABCC5, ABLIM1, ADAMTS17, ADAMTSL1, ADAMTSL3, ADGRB3, AKAP13, AKAP6, ANK2, ANTXR1, APC, APOLD1, APP, ARHGAP6, ARHGEF3, ATP6V1C2, AUTS2, BACE2, BACH1, BASP1, BEST1, BMP6, BNC2, CACHD1,
CACNA1C, CACNB2, CADM1, CADM2, CADPS2, CCBE1, CLIC6, CNKSR3, CNTN1, COL4A3, COL8A1, CPA6, CPEB4, CRISPLD1, CRPPA, CTNNB1, DAAM1, DACH1, DACH2, DCT, DDR2, DLGAP1, DPP10, ELN, ELP4,
ENOX1, ENPP2, ERBB4, ESRRG, EYA2, FARP1, FBXO32, FGF13, FGFR1, FLRT2, FMNL2, FOXP2, FRMD4A, FRZB, FYB2, GABRG3, GEM, GPHN, GRID2, GRIK1, GRIP1, GRM8, GSE1, GULP1, HDAC9,
HIF3A, IGFBP7, IL1RAPL1, IMMP2L, IQGAP2, ITGAV, ITGB8, KAZN, KCNB2, KCND2, KCNIP4, KIF26B, KIF5C, LAMB1, LARGE1, LHFPL6, LIMCH1, LRFN5, LRMDA, LRRC7, LSAMP, LTBP1, MAGI2, MEIS1, MEIS2,
MET, MPDZ, MSI2, MT-ATP6, MT-CO1, MT-CO2, MT-CO3, MT-CYB, MT-ND4, MTSS1, MYH11, MYRIP, NAV2, NAV3, NBEA, NCALD, NCAM2, NEDD4L, NFIB, NIBAN1, NLGN1, NLK, NPAS3, NRG1, NRG3,
NSMCE2, NTM, NXN, OCA2, OPCML, PARD3, PARD3B, PAX6, PBX1, PBX3, PCDH7, PCLO, PCSK2, PDE4D, PDZD2, PDZRN3, PGM5, PHACTR2, PIAS1, PITPNA, PITPNC1, PKNOX2, PLCE1, PLD1, PLD5,
PLEKHA5, PLXDC2, PPARGC1A, PRDM16, PRICKLE2, PSD3, PTPN13, PTPRT, RABGAP1L, RAD51B, RANBP17, RARB, RASSF8, RBFOX1, RBM20, RBM47, RBMS1, RELN, RNF130, ROBO1, ROR1, RORA, RPE65, SCAI, SCAPER,
SDK1, SEMA3C, SEMA6D, SERPINF1, SGCD, SGK1, SGMS1, SHANK2, SHROOM3, SIK3, SLC16A8, SLC23A2, SLC38A11, SLC4A4, SLC6A12, SLC6A13, SLC6A15, SLC7A2, SLC8A1, SMARCC1, SMC6, SNCAIP, SORBS2, SPOCK3, STOX2,
SULF1, SYNE1, SYT1, TENM4, THSD4, TLL1, TLN2, TMEM117, TMEM132C, TNIK, TRIO, TRPM1, TTC28, UNC5C, UNC5D, UVRAG, VAT1L, VEGFA, ZFHX3, ZNF536

Gene set: PMC7538860-Table 4.XLS-Supplementary Table4 2-Supplementary Table4 2 Up-regulated DEGs In Bipolar Branch
Study: PMC7538860
